Disease: T-cell lymphopenia, infantile, with or without nail dystrophy, autosomal dominant
Species: Homo sapiens
Database: GenCC gene-disease validity submissions
Identifier: MONDO:0032928

Genes (1):
- FOXN1 (forkhead box N1): moderate (autosomal dominant, Ambry Genetics); strong (autosomal dominant, Labcorp Genetics (formerly Invitae)) PMID:15180707 PMID:15897400; supportive (autosomal dominant, Orphanet) PMID:31447097
